# mRNA processing

Organism: Candidozyma auris
Source: Gene Ontology annotations
Aspect: biological process
Evidence codes: IEA electronic annotation

Any process involved in the conversion of a primary mRNA transcript into one or more mature mRNA(s) prior to translation into polypeptide.

Genes annotated directly: acts upstream of or within, IEA (18):
CJI97_001699, B9J08_001611, B9J08_000065, CJI97_000071, B9J08_003201, B9J08_002061, CJI97_003569, CJI97_002252, CJI97_000168, B9J08_003680, CJI97_000163, CJI97_001418, B9J08_000028, B9J08_003495, B9J08_000160, B9J08_005486, CJI97_004578, CJI97_003755

Further genes annotated to more specific terms (27):
- B9J08_000025
- B9J08_000166
- B9J08_000770
- B9J08_001065
- B9J08_001188
- B9J08_001782
- B9J08_002121
- B9J08_002294
- B9J08_002490
- B9J08_002827
- B9J08_002908
- B9J08_002923
- B9J08_003080
- B9J08_003477
- B9J08_003574
- B9J08_004070
- B9J08_004495
- B9J08_004598
- B9J08_004621
- B9J08_004784
- B9J08_004907
- B9J08_005301
- B9J08_005399
- CJI97_001541
- CJI97_002049
- CJI97_004061
- CJI97_004991

Identifier: GO:0006397
Parent terms: is a RNA processing; is a mRNA metabolic process
Child terms with annotated genes: mRNA splicing, via spliceosome (24); 7-methylguanosine mRNA capping (1); mRNA 3'-end processing (4)
